microRNA set: GO0008047 enzyme activator activity
Species: Mus musculus
Database: miEAA, miRWalk GO mature

microRNAs (11):
- mmu-miR-124-3p
- mmu-miR-143-3p
- mmu-miR-145a-5p
- mmu-miR-181a-5p
- mmu-miR-223-3p
- mmu-miR-24-3p
- mmu-miR-30e-5p
- mmu-miR-340-5p
- mmu-miR-34b-5p
- mmu-miR-451a
- mmu-miR-9-5p
